GOBP_RESPONSE_TO_GLYCOPROTEIN
Homo sapiens, MSigDB 2026.2.Hs, GO biological process

response to glycoprotein

Exact source: GO:1904587

Members (9):
EDEM1, EDEM2, EDEM3, F7, MAN1A1, NPPC, SLC5A5, TIFAB, TSHR
